Organism: Mus musculus
Source: miEAA, miRTarBase mature

microRNAs (5):
- mmu-miR-3473c
- mmu-miR-466c-5p
- mmu-miR-466b-5p
- mmu-miR-1306-5p
- mmu-miR-466o-5p

microRNA set: Mpg
